Sodium
Homo sapiens, Harmonizome dataset dbGAP Gene-Trait Associations

Set type: trait
Association: gene-trait associations curated from genetic association studies
Measurement: genetic association by data aggregation from genome-wide association and other genetic association studies

Genes (21):
NFIB, AK5, PKD1L1, NPAS2, CHN2, LARGE1, COL28A1, ANO2, NTN1, ING3, TMX4, MUCL3, TSPYL6, ACYP2, PLA2G4E, ITGA1, METTL25, CCDC59, SHB, KCNN3, CSMD1
